# lysophosphatidic acid receptor activity

Organism: Canis lupus familiaris
Source: Gene Ontology annotations
Aspect: molecular function
Evidence codes: IBA biological aspect of ancestor; IEA electronic annotation

Combining with the phospholipid derivative lysophosphatidic acid, and transmitting the signal across the membrane by activating an associated G-protein.

Genes annotated directly (6):
- LOC119865171 (lysophosphatidic acid receptor 6): enables, IBA; IEA
- LPAR6 (lysophosphatidic acid receptor 6): enables, IBA; IEA
- LPAR3 (lysophosphatidic acid receptor 3): enables, IEA
- LPAR2 (lysophosphatidic acid receptor 2): enables, IEA
- LPAR1 (lysophosphatidic acid receptor 1): enables, IEA; IBA
- LPAR4 (lysophosphatidic acid receptor 4): enables, IBA; IEA

Identifier: GO:0070915
Synonyms: LPA receptor activity
Parent terms: is a bioactive lipid receptor activity
